L-lysine:L-arginine antiporter activity
Canis lupus familiaris, Gene Ontology annotations

Enables the transfer of a solute or solutes from one side of a membrane to the other according to the reaction: L-lysine(out) + L-arginine(in) = L-lysine(in) + L-arginine(out).

Identifier: GO:0106439
Parent terms: is a L-lysine transmembrane transporter activity; is a antiporter activity; is a L-arginine transmembrane transporter activity
Aspect: molecular function
Evidence codes: IEA electronic annotation

Genes annotated directly (1):
- SLC7A6 (solute carrier family 7 member 6): enables, IEA
